multiple system atrophy
Caenorhabditis elegans, Alliance of Genome Resources disease annotations

A syndrome complex composed of three conditions which represent clinical variants of the same disease process: STRIATONIGRAL DEGENERATION; SHY-DRAGER SYNDROME; and the sporadic form of OLIVOPONTOCEREBELLAR ATROPHIES. Clinical features include autonomic, cerebellar, and basal ganglia dysfunction. Pathologic examination reveals atrophy of the basal ganglia, cerebellum, pons, and medulla, with prominent loss of autonomic neurons in the brain stem and spinal cord. (From Adams et al., Principles of Neurology, 6th ed, p1076; Baillieres Clin Neurol 1997 Apr;6(1):187-204; Med Clin North Am 1999 Mar;83(2):381-92)

Identifier: DOID:4752
Synonyms: multiple system atrophies; multiple system atrophy syndrome; multisystem atrophies; multisystem atrophy; multisystemic atrophy
Parent terms: is a synucleinopathy; is a neurodegenerative disease; is a syndrome; is a movement disease; is a basal ganglia disease; is a Primary Dysautonomias
Child terms with annotated genes: striatal degeneration 2 (1); olivopontocerebellar atrophy (6); striatonigral degeneration (2)
Evidence codes: IEA electronic annotation

Associated genes (2):
- coq-2 (4-hydroxybenzoate polyprenyltransferase, mitochondrial): implicated via orthology, IEA based on COQ2 (Hsa); IEA based on COQ2 (Sce)
- glt-4 (Amino acid transporter;Putative sodium-dependent excitatory amino acid transporter glt-4): marker via orthology, IEA based on SLC1A1 (Hsa)

Further genes annotated to more specific terms (9):
- atx-2 (Ataxin-2 homolog;Sm domain-containing protein)
- K04F10.1 (AXH domain-containing protein)
- mca-1 (Plasma membrane calcium-transporting ATPase mca-1)
- mca-2 (Calcium-transporting ATPase)
- mca-3 (Calcium-transporting ATPase)
- npp-11 (Nsp1_C domain-containing protein)
- pde-5 (putative 3',5'-cyclic phosphodiesterase pde-5)
- tbp-1 (TATA-box-binding protein)
- vacl-14 (Protein VAC14 homolog)
